Organism: Mus musculus
Source: miEAA, GO Annotations indirect mature

microRNAs (10):
mmu-miR-148a-3p, mmu-miR-148b-3p, mmu-miR-152-3p, mmu-miR-1960, mmu-miR-3097-3p, mmu-miR-3473c, mmu-miR-3473d, mmu-miR-466g, mmu-miR-674-5p, mmu-miR-717

microRNA set: IPAF inflammasome complex (GO:0072557)
